Organism: Homo sapiens
Source: DGIdb

Targets (4):
- GRIA1 (glutamate ionotropic receptor AMPA type subunit 1): agonist; GuideToPharmacology
- GRIA2 (glutamate ionotropic receptor AMPA type subunit 2): agonist; GuideToPharmacology
- GRIA3 (glutamate ionotropic receptor AMPA type subunit 3): agonist; GuideToPharmacology
- GRIA4 (glutamate ionotropic receptor AMPA type subunit 4): agonist; GuideToPharmacology

Compound: FLUORO-WILLARDIINE
